Organism: Mus musculus
Source: miEAA, KEGG mature

microRNAs (95):
mmu-miR-880-3p mmu-miR-466k mmu-miR-509-5p mmu-miR-30e-5p mmu-miR-669f-3p mmu-miR-669g mmu-miR-494-3p mmu-miR-3082-5p mmu-miR-15a-5p mmu-miR-139-5p mmu-miR-3089-5p mmu-miR-541-5p mmu-miR-125a-5p mmu-miR-216b-5p mmu-miR-10a-5p mmu-miR-758-3p mmu-miR-669m-3p mmu-miR-298-5p mmu-miR-504-5p mmu-miR-466l-5p mmu-miR-876-5p mmu-miR-466d-5p mmu-miR-290a-5p mmu-miR-429-3p mmu-miR-340-5p
mmu-miR-190a-5p mmu-miR-297b-3p mmu-miR-3108-5p mmu-miR-196b-5p mmu-miR-1958 mmu-miR-759 mmu-miR-124-3p mmu-miR-33-5p mmu-miR-3090-3p mmu-miR-465b-3p mmu-miR-1941-3p mmu-miR-743a-3p mmu-miR-804 mmu-miR-351-5p mmu-miR-7b-5p mmu-miR-136-5p mmu-miR-3064-5p mmu-miR-466a-3p mmu-miR-9-5p mmu-miR-539-3p mmu-miR-592-5p mmu-miR-1195 mmu-miR-1839-5p mmu-miR-1192 mmu-miR-200b-3p
mmu-miR-339-5p mmu-miR-465c-3p mmu-miR-3085-3p mmu-miR-181a-5p mmu-miR-363-5p mmu-miR-709 mmu-miR-369-3p mmu-miR-465a-3p mmu-miR-599 mmu-miR-24-3p mmu-miR-741-3p mmu-miR-196a-5p mmu-miR-466n-3p mmu-miR-1970 mmu-miR-665-3p mmu-miR-188-5p mmu-miR-381-3p mmu-miR-335-3p mmu-miR-125b-5p mmu-miR-717 mmu-miR-374b-5p mmu-miR-26a-5p mmu-miR-34b-5p mmu-miR-425-5p mmu-miR-129-1-3p
mmu-miR-5135 mmu-miR-200c-3p mmu-miR-669n mmu-miR-3059-5p mmu-miR-467g mmu-miR-706 mmu-miR-3100-5p mmu-miR-1199-5p mmu-miR-670-5p mmu-miR-466i-3p mmu-miR-292a-5p mmu-miR-466e-3p mmu-miR-1188-5p mmu-miR-10b-5p mmu-miR-466n-5p mmu-miR-466d-3p mmu-miR-129-2-3p mmu-miR-495-3p mmu-miR-466i-5p mmu-miR-743b-3p

microRNA set: N-Glycan biosynthesis
